arginine transport (GO:0015809)
Danio rerio, FishEnrichr library GO Biological Process GeneRIF Predicted zscore

Set type: genes predicted for the term from their co-expression with genes already linked to it

Genes (75):
apol1, arl6ip1, atp6v0ca, atp6v1b2a, cap1, casp8, cd164, cd180, cebp1, cebpa, cnr2, csf3a, ctsba, ctsk, cxcl11.1, cybb, ddit3, eepd1, enpp1, entpd1, fn1a, fosl2, gadd45aa, gadd45ab, gna12a,
grna, havcr1, hlx1, hmox1a, hs1bp3, iars1, ifi30a, il1b, inpp5d, inppl1b, kdm7aa, lyn, mafba, mmp13a.1, mmp14b, mmp25b, mpeg1.1, mpx, nme2b.1, npc1, optn, pak2a, pitpnaa, pmaip1, ptpn6,
rab1ab, rab5c, rac2, rag1, rasgef1ba, rgs2, rpl3, scinlb, selp, slc20a1b, snx5, spi1b, stat5a, sting1, swap70b, tlr1, tlr5b, tmsb4x, tnfa, tnfb, tnfrsf1a, trpv1, tspan36, wasb, xbp1
